GOMF_LONG_CHAIN_FATTY_ACYL_COA_HYDROLASE_ACTIVITY
Homo sapiens, MSigDB 2026.2.Hs, GO molecular function

long-chain fatty acyl-CoA hydrolase activity

Exact source: GO:0052816

Members (24):
ABCD1, ACAA2, ACOT1, ACOT11, ACOT13, ACOT2, ACOT4, ACOT6, ACOT7, ACOT8, ACOT9, BAAT, CLN5, DESI1, DESI2, ENSG00000293349, HADHA, MBLAC2, OLAH, PLA2G6, PPT1, PPT2, THEM4, THEM5
